Organism: Homo sapiens
Source: Enrichr library Rummagene kinases
Set type: gene sets mined from supplementary tables of open-access papers
Resource: https://rummagene.com/

Genes (61):
HDAC1 FANCA GSTP1 FANCI HBA1 GRIN2A GATA4 FANCC FANCE ERCC3 HDAC4 GNAQ GATA3 GRM3 ERCC4 FGFR3 FIP1L1 ESR1 GSTM5 GSTT1 GSTM1 FGF19 FCGR2B HDAC2 ERCC1
HBB GATA1 GATA2 GNAS FANCF EWSR1 HBA2 FAT1 FANCD2 GADD45B GNA11 FBXO11 EXT2 HDAC7 FANCL ERCC5 FLCN ETV1 FCGR2C HBD GNA13 GPC3 FGFR2 EXT1 FANCM
FANCG GATA6 FLT3 ETV4 FCGR2A FH FANCB ERCC2 FGFR1 EZH2 FGFR4

Gene list: PMC6343684-kcbt-20-01-1504720-s001.docx-0-ERBB4 ERBB4
Study: PMC6343684
